NACC1-related neurodevelopmental disorder with epilepsy, cataracts and episodic irritability
Homo sapiens, GenCC gene-disease validity submissions

Identifier: MONDO:0800475

Genes (1):
- NACC1 (nucleus accumbens associated 1): definitive (autosomal dominant, ClinGen) PMID:16033423 PMID:28132692
